Mxi1 (MAX interactor 1, dimerization protein)
Mus musculus, DoRothEA

Confidence scale: A (highest, curated) to E (lowest, predicted from motifs or co-expression)

Confidence C, negative mode of regulation (75):
- Ssbp3 (single-stranded DNA binding protein 3)
- Eml2 (echinoderm microtubule associated protein like 2)
- Pcbp1 (poly(rC) binding protein 1)
- Kdm4b (lysine (K)-specific demethylase 4B)
- Ctif (CBP80/20-dependent translation initiation factor)
- Hmox2 (heme oxygenase 2)
- Acap3 (ArfGAP with coiled-coil, ankyrin repeat and PH domains 3)
- Foxo3 (forkhead box O3)
- Mcrip2 (MAPK regulated corepressor interacting protein 2)
- Wee1 (WEE 1 homolog 1 (S. pombe))
- Arid1b (AT-rich interaction domain 1B)
- Msi2 (musashi RNA-binding protein 2)
- Tns1 (tensin 1)
- Nfe2l2 (nuclear factor, erythroid derived 2, like 2)
- Gorasp2 (golgi reassembly stacking protein 2)
- Ksr1 (kinase suppressor of ras 1)
- Arhgef3 (Rho guanine nucleotide exchange factor 3)
- Sgms1 (sphingomyelin synthase 1)
- Epb41 (erythrocyte membrane protein band 4.1)
- Zfp395 (zinc finger protein 395)
- Hmgb1 (high mobility group box 1)
- Ptpa (protein phosphatase 2 protein activator)
- Arap1 (ArfGAP with RhoGAP domain, ankyrin repeat and PH domain 1)
- Lmna (lamin A)
- Smad3 (SMAD family member 3)
- Wdr81 (WD repeat domain 81)
- Nol4l (nucleolar protein 4-like)
- Cast (calpastatin)
- Pkm (pyruvate kinase, muscle)
- Pfkfb3 (6-phosphofructo-2-kinase/fructose-2,6-biphosphatase 3)
- Ing1 (inhibitor of growth family, member 1)
- Hdac5 (histone deacetylase 5)
- Septin9 (septin 9)
- Ttyh3 (tweety family member 3)
- Arid3a (AT-rich interaction domain 3A)
- Ampd2 (adenosine monophosphate deaminase 2)
- Ctbp2 (C-terminal binding protein 2)
- Ahnak (AHNAK nucleoprotein)
- Acly (ATP citrate lyase)
- Stk32c (serine/threonine kinase 32C)
- Klf16 (Kruppel-like transcription factor 16)
- Vgll4 (vestigial like family member 4)
- Yy1 (YY1 transcription factor)
- Cdk6 (cyclin dependent kinase 6)
- Ap3d1 (adaptor-related protein complex 3, delta 1 subunit)
- Dst (dystonin)
- Cdkn2c (cyclin dependent kinase inhibitor 2C)
- Ak2 (adenylate kinase 2)
- Atosb (atos homolog B)
- Arhgap45 (Rho GTPase activating protein 45)
- Tspan4 (tetraspanin 4)
- Foxk1 (forkhead box K1)
- Igf1r (insulin-like growth factor I receptor)
- Pdxk (pyridoxal (pyridoxine, vitamin B6) kinase)
- Trappc9 (trafficking protein particle complex 9)
- Ruvbl1 (RuvB-like AAA ATPase 1)
- Auts2 (autism susceptibility candidate 2)
- Nfe2l1 (nuclear factor, erythroid derived 2,-like 1)
- Tle3 (transducin-like enhancer of split 3)
- Rbfox2 (RNA binding protein, fox-1 homolog (C. elegans) 2)
- Glrx5 (glutaredoxin 5)
- Cux1 (cut-like homeobox 1)
- Rusc1 (RUN and SH3 domain containing 1)
- Tle4 (transducin-like enhancer of split 4)
- Cyth1 (cytohesin 1)
- Fggy (FGGY carbohydrate kinase domain containing)
- Foxn3 (forkhead box N3)
- Macf1 (microtubule-actin crosslinking factor 1)
- Bcar1 (breast cancer anti-estrogen resistance 1)
- Klf10 (Kruppel-like transcription factor 10)
- Uckl1 (uridine-cytidine kinase 1-like 1)
- Fam13a (family with sequence similarity 13, member A)
- Vav2 (vav guanine nucleotide exchange factor 2)
- Ube2d3 (ubiquitin-conjugating enzyme E2D 3)
- Map1lc3b (microtubule-associated protein 1 light chain 3 beta)
